neuropeptide hormone activity
Bos taurus, Gene Ontology annotations

The action characteristic of a neuropeptide hormone, any peptide hormone that acts in the central nervous system. A neuropeptide is any of several types of molecules found in brain tissue, composed of short chains of amino acids; they include endorphins, enkephalins, vasopressin, and others. They are often localized in axon terminals at synapses and are classified as putative neurotransmitters, although some are also hormones.

Identifier: GO:0005184
Synonyms: neurohormone
Parent terms: is a hormone activity; is a neuropeptide activity
Child terms with annotated genes: neurohypophyseal hormone activity (2)
Aspect: molecular function
Evidence codes: IBA biological aspect of ancestor; IDA direct assay; IEA electronic annotation; ISS sequence or structural similarity

Genes annotated directly (11):
- ADCYAP1 (adenylate cyclase activating polypeptide 1): enables, IDA PMID:23800469; IEA; IBA
- AGRP (agouti related neuropeptide): enables, IEA; ISS; IBA
- CCK (cholecystokinin): enables, IEA; IBA; ISS PMID:15374756
- CORT (cortistatin): enables, IBA; IEA
- GAL (galanin and GMAP prepropeptide): enables, ISS; IBA
- GHRH (growth hormone releasing hormone): enables, IEA; IBA
- NPFF (neuropeptide FF-amide peptide precursor): enables, IEA; IBA
- QRFP (pyroglutamylated RFamide peptide): enables, IBA; IEA; ISS
- SPX (spexin hormone): enables, IEA; ISS; IBA; ISS PMID:17284679
- VGF (VGF nerve growth factor inducible): enables, IEA; IBA
- VIP (vasoactive intestinal peptide): enables, IEA; ISS; IBA

Genes annotated directly: enables, IBA (11):
- ASIP (agouti signaling protein)
- AVP (arginine vasopressin)
- GRP (gastrin releasing peptide)
- HCRT (hypocretin neuropeptide precursor)
- NMB (neuromedin B)
- NPY (neuropeptide Y)
- OXT (oxytocin/neurophysin I prepropeptide)
- PPY (pancreatic polypeptide)
- PRLH (prolactin releasing hormone)
- PYY (peptide YY)
- PYY2 (seminalplasmin)

Genes annotated directly: enables, IEA (5):
CARTPT, NPPA, NTS, UCN3, UCN2
